regulation of protein modification by small protein conjugation or removal (GO:1903320)
Caenorhabditis elegans, WormEnrichr library GO Biological Process AutoRIF Predicted zscore

Set type: genes predicted for the term from their co-expression with genes already linked to it

Genes (200):
acr-19, aex-6, aexr-3, arrd-17, arrd-6, B0361.4, B0563.6, C03B1.6, C03H5.6, C15H9.3, C37C3.11, C53C7.5, cab-1, cah-6, cal-2, cal-4, cdka-1, ceh-24, cha-1, cho-1, ckk-1, ckr-1, clh-2, cmk-1, cpx-1,
cpx-2, crf-1, D1005.6, daf-37, DH11.5, dhs-17, dmsr-3, dmsr-5, dmsr-6, dmsr-7, dop-1, dop-5, drn-1, eat-4, egl-21, egl-3, egl-36, egl-47, F02A9.1, F02E11.7, F10E7.9, F14B6.2, F19C6.3, F20D6.8, F22F1.3,
F23C8.13, F25E5.16, F27E5.5, F29A7.4, F40A3.7, F53A2.1, F54C9.7, F58H1.7, fbxa-152, fbxa-222, flp-1, flp-15, flp-16, flp-2, flp-21, flp-22, flp-24, flp-26, flp-4, flp-9, frpr-18, frpr-3, gar-2, glb-11, glb-2,
glb-23, glb-25, glb-29, glb-3, glb-32, glc-3, gpa-14, gpa-2, H01G02.3, H10D18.5, H35B03.1, hot-9, ins-17, jip-1, jnk-1, K03H6.5, K09E9.4, kcnl-1, kcnl-4, kvs-3, lgc-30, lgc-46, lgc-57, M02F4.9, M03C11.1,
mfsd-6, mgl-3, mihp-1, mod-1, nanp-1, ncx-4, ndrr-2, nep-26, nhr-40, nlp-1, nlp-10, nlp-11, nlp-13, nlp-15, nlp-18, nlp-3, nlp-35, nlp-55, nlp-6, nlp-7, nlp-8, nlp-9, npr-15, npr-2, npr-25,
npr-27, npr-3, npr-7, nrsn-1, nssp-10, nssp-13, nssp-15, nssp-23, nssp-3, nssp-32, nssp-33, nssp-44, nssp-60, nssp-61, nssp-64, nssp-66, nssp-70, nssp-80, odr-10, pcdr-1, pde-3, pdf-1, pdf-2, pdl-1, pghm-1,
pll-1, prhg-1, ptl-1, R02E12.4, R10E11.5, rab-3, rgs-6, sbt-1, seb-3, shw-1, sipa-1, snt-1, snt-3, snt-4, sra-37, sre-22, srsy-2, sru-14, srx-2, srx-45, ssr-2, sta-1, sto-6, str-97, sue-1,
sul-2, T01G1.2, T06F4.1, T06F4.3, T07F12.4, T11F9.1, T12A7.2, T13A10.2, T14B4.8, tbc-8, trp-2, twk-17, ubc-21, unc-1, unc-17, unc-47, VM106R.1, W05E10.5, W05H12.1, Y41D4B.1, Y43F8B.20, Y53F4B.12, ZC404.1, ZC581.9, zig-5
